Organism: Homo sapiens
Source: GenCC gene-disease validity submissions

Genes (1):
- CLN5 (CLN5 lysosomal BMP synthase): definitive (autosomal recessive, Ambry Genetics); strong (autosomal recessive, Genomics England PanelApp); strong (autosomal recessive, Labcorp Genetics (formerly Invitae)) PMID:20157158; definitive (autosomal recessive, Myriad Women's Health); 2 more

Disease: neuronal ceroid lipofuscinosis 5
Identifier: MONDO:0009745
